# death receptor binding

Organism: Homo sapiens
Source: Harmonizome dataset GO Molecular Function Annotations 2025
Set type: molecular function
Association: gene-molecular function associations from curated gene annotations
Measurement: association by literature curation

Interacting selectively and non-covalently with any member of the death receptor (DR) family. The DR family falls within the tumor necrosis factor receptor superfamily and is characterized by a cytoplasmic region of ~80 residues termed the death domain (DD). (Gene Ontology, GO_0005123)

Genes (16):
DAB2IP, TMBIM1, CASP8AP2, FEM1B, NGF, EDA, MYD88, BDNF, RIPK1, NTF4, NOL3, FADD, NTF3, PIDD1, BID, MADD

Link: http://amigo.geneontology.org/amigo/term/GO:0005123
